KU-19-19
Homo sapiens, Enrichr library DepMap CRISPR GeneDependency CellLines 2023

Set type: genes whose CRISPR knockout reduces the fitness of a cancer cell line
Resource: https://depmap.org/

Genes (474):
ABHD11, ABHD15, ADAT3, ADNP, ADRM1, ADSS2, AIFM1, AKR7A3, ALDOC, ALG10B, ANKRD49, ANXA8L1, APC, ARHGEF7, ARID2, ARMC6, ARPC5, ATAD2, ATF1, ATF7, ATP23, ATP5MG, ATXN10, ATXN7L3, BAD,
BAP1, BAZ1B, BBS1, BCDIN3D, BCS1L, BIRC6, BMF, BRAP, BRAT1, BRCA1, BRD1, BRD2, BRI3, BRMS1, BTAF1, C18ORF21, C1D, C3orf38, CA5A, CACNB3, CAD, CAMLG, CASC3, CCDC12, CCNB1IP1,
CCNT1, CDK5RAP3, CEPT1, CFAP276, CHCHD3, CHCHD5, CHD8, CHKA, CHTOP, CIRSR, CLPB, CMIP, CNIH2, CNOT11, CNOT2, CNOT9, COA3, COA7, COASY, COG2, COG7, COL7A1, COX5B, COX6B1, COX6C,
COXFA4, CSDE1, CTAGE9, CTDNEP1, CTSF, CXCL2, CYC1, CYP27B1, DALRD3, DDN, DEPDC1, DICER1, DLD, DLST, DNAJA1, DNAJB6, DNLZ, DOLK, DPH2, DPM2, DPY30, DRAP1, DRG1, DROSHA, DUSP5,
DYDC1, DYRK1A, E2F4, EEFSEC, EGLN1, EIF2AK4, EIF5B, ELOF1, EMC1, EMC4, ENO1, EPOP, ERAL1, FAAP20, FADD, FANCM, FARS2, FASN, FOSL1, FPGS, GADD45GIP1, GCN1, GCSH, GET1, GET4,
GFM1, GGNBP2, GLMN, GLRX5, GOLGA6B, GOLGA8N, GOT2, GPI, GPX8, GRHL2, GSDMD, GSTP1, GTF3C6, H2AC7, H2AC8, H2BC14, H2BC3, H3C4, HAP1, HAPLN2, HAPSTR1, HARS2, HAX1, HEATR3, HEMK2,
HJV, HOXC10, HOXC5, HOXD13, HSD17B10, HSF1, HSPA13, HSPA14, HUS1, ICE2, IDH3A, IGHMBP2, IHO1, IMPDH2, INTS10, INTS14, IQGAP3, ISYNA1, ITGB1, JMJD6, JUNB, KAT7, KCNA10, KCNJ9, KCTD10,
KDM8, KGD4, KIAA1143, KIF18B, KIFBP, KLF16, KLHL11, KMT2B, KMT2C, KMT2D, KMT5B, KNTC1, KRAS, KRTAP10-9, KRTAP5-1, KRTAP5-3, LAMTOR4, LARS2, LCMT1, LIAS, LIG1, LIN54, LIN7C, LIN9, LIPT1,
LLPH, LRFN4, LRRC37A2, LSM12, LSM14A, LST1, LTB4R2, MAG, MANF, MAPRE1, MARK2, MBTD1, MBTPS2, MCMBP, MDM2, MED19, MED24, MEN1, METTL1, METTL15, METTL17, MIOS, MIX23, MLX, MORC2,
MORF4L1, MPHOSPH8, MRE11, MRPL12, MRPL14, MRPL16, MRPL18, MRPL24, MRPL28, MRPL3, MRPL50, MRPL54, MRPL9, MRPS17, MRPS18B, MRPS2, MRPS25, MRPS26, MRPS27, MRPS28, MRPS30, MRPS6, MRPS7, MRPS9, MSL1,
MT2A, MTCH2, MTX2, MYBPHL, MYG1, NAA30, NAF1, NASP, NCOA4, NCOA6, NDE1, NDUFA13, NDUFA5, NDUFA6, NDUFA8, NDUFAF3, NDUFB11, NDUFB4, NDUFB5, NDUFB8, NDUFS1, NDUFS2, NDUFS3, NEMF, NFATC2IP,
NFE2L3, NFKBIE, NFRKB, NFU1, NFYA, NIPBL, NISCH, NKAPD1, NME2, NR2C2AP, NRAS, NSUN4, NSUN5, OLA1, OLFML3, OR1E2, OR4K1, OR6C6, OR7G2, OVGP1, PACS1, PAK2, PAN2, PC, PDCD5,
PEAR1, PEF1, PEX11B, PFDN4, PFKFB4, PGBDF, PGLS, PHF12, PHF13, PHF23, PITRM1, PKN2, PLA2G12A, PMM2, PMVK, PNKP, POC1A, POLG2, POLR1G, POM121, POT1, PPME1, PPP1R3E, PPP2R2A, PPP6C,
PPP6R3, PRCC, PRDM10, PRKAR2A, PROCA1, PSME1, PSMF1, PSMG1, PSRC1, PSTK, PTCD1, PTDSS1, PTK2, PTMS, PYM1, PYURF, QRSL1, RAB10, RABL2A, RANBP3, RARG, RARS2, RASA4, RBIS, RCC1L,
RCE1, RHOA, RIF1, RMND5A, RNASEH2A, RNASEH2C, RND1, RNF123, RNF168, RNF41, RPE65, RPIA, RPUSD4, RRAGA, RTN3, RXRA, SAMD4B, SAP130, SCG5, SCNM1, SCYL1, SDHAF1, SDHAF2, SEC62, SEPHS2,
SEPSECS, SERF2, SETDB1, SGCA, SHOC2, SIGLEC11, SINHCAF, SLC35B2, SLC38A2, SLC39A10, SLC4A5, SMARCA4, SMARCD1, SMIM7, SNRNP48, SPAG5, SPCS1, SREK1, SRRM2, STRN3, STX4, SUCLA2, SUZ12, SYPL2, TADA2A,
TAF13, TAF1D, TBC1D10C, TCERG1, TDP2, TEDC1, TESMIN, TFPT, TIMM17A, TIMM8A, TIPRL, TKT, TLCD1, TMA7, TMEM41B, TMSB10, TOMM70, TOR2A, TP63, TPRKB, TRAF2, TRIM45, TRMT10C, TSC22D2, TSLIG3C,
TUBB4B, TUBD1, TUBE1, TUFM, TWF1, TWNK, TXNDC17, TXNRD1, UAP1, UBA5, UBA6, UBAP2L, UBE2H, UBE2Z, UBIAD1, UCHL5, UFM1, UNC119, UNC45A, UNC50, UQCR10, UQCRB, UQCRQ, USE1, USP1,
USP18, USP38, UTP14A, VCPIP1, WAPL, WARS2, WDR26, WDR48, WDR88, WWTR1, XYLT2, YEATS2, YJEFN3, YME1L1, YPEL1, ZBTB24, ZBTB39, ZBTB7A, ZC3H3, ZFC3H1, ZNF217, ZNF468, ZNF593, ZNHIT1
